Relations of Homo sapiens RNF41 in curated interaction databases, through Pathway Commons

RNF41 interacts with ACOT7 (BioGRID) [PMID 33961781]; ADRB2 (BioGRID) [PMID 24561123]; AHNAK (BioGRID) [PMID 29560723]; AIRIM (IntAct/BioGRID) [PMID 25416956, 32296183]; AP2S1 (BioGRID) [PMID 29560723]; APP (BioGRID) [PMID 21832049]; AR (BioGRID) [PMID 34503235]; ARHGAP19 (IntAct/BioGRID) [PMID 28514442, 33961781]; ARL6IP4 (IntAct/BioGRID) [PMID 25416956, 27803151, 32296183]; ASB6 (IntAct/BioGRID) [PMID 25416956, 27803151, 28514442, 28542518, 29560723, 32296183 and 2 more]; BAIAP2 (HPRD) [PMID 14676191]; BHLHA15 (IntAct/BioGRID) [PMID 28514442, 33961781]; BIRC6 (BioGRID) [PMID 14765125, 15314180, 29560723, 31213539]; C1GALT1C1 (IntAct/BioGRID) [PMID 26496610]; CACYBP (IntAct/BioGRID) [PMID 25036637, 29560723, 31213539, 31754404]; CCP110 (BioGRID) [PMID 29560723]; CD247 (BioGRID) [PMID 26390156]; CD2AP (BioGRID) [PMID 29560723]; CDC42 (HPRD) [PMID 14676191]; CEP192 (IntAct/BioGRID) [PMID 26496610]; CEP97 (BioGRID) [PMID 29560723]; CLASP1 (IntAct/BioGRID) [PMID 26496610]; CLEC16A (IntAct/BioGRID) [PMID 26496610, 33961781, 36538041]; CLEC9A (BioGRID) [PMID 33264090]; CORO1B (BioGRID) [PMID 29560723].
RNF41 interacts with CPVL (BioGRID) [PMID 29560723]; CREB3 (IntAct/BioGRID) [PMID 26186194, 28514442, 33961781]; CRK (BioGRID) [PMID 29560723]; CTNNAL1 (BioGRID) [PMID 29560723]; CUL3 (BioGRID) [PMID 35563538]; CYFIP1 (HPRD) [PMID 14676191]; CYFIP2 (HPRD) [PMID 14676191]; CYLD (BioGRID) [PMID 31067453]; DCLK2 (IntAct/BioGRID) [PMID 32707033]; DIABLO (BioGRID) [PMID 29560723]; DNAJB12 (BioGRID) [PMID 29560723]; DOCK7 (HPRD) [PMID 14676191]; DVL2 (BioGRID) [PMID 27648936]; DYNLL1 (BioGRID) [PMID 33961781]; DYNLL2 (BioGRID) [PMID 33961781]; ELAVL1 (BioGRID) [PMID 19322201]; ELAVL4 (BioGRID) [PMID 33961781]; ENOPH1 (IntAct/BioGRID) [PMID 27803151, 28514442, 29560723, 32296183, 33961781]; ERBB3 (IntAct/BioGRID/HPRD) [PMID 11867753, 12411582, 17384230, 21576364, 27353365, 31980649]; ERBB4 (BioGRID/HPRD) [PMID 11867753, 27648936]; EVI5 (IntAct/BioGRID) [PMID 26496610]; FADD (IntAct/BioGRID) [PMID 30561431]; FAM83H (BioGRID) [PMID 29560723]; FAR1 (BioGRID) [PMID 29560723]; FLNA (BioGRID) [PMID 29560723].
RNF41 interacts with FMR1 (BioGRID) [PMID 29560723]; FXR1 (BioGRID) [PMID 29560723]; FXR2 (BioGRID) [PMID 29560723]; GIP (IntAct/BioGRID) [PMID 28514442, 33961781]; GIPC1 (BioGRID) [PMID 29560723]; GLDC (BioGRID) [PMID 34244482]; GLI4 (BioGRID) [PMID 33961781]; H3-3A (BioGRID) [PMID 17403666]; H3-3B (BioGRID) [PMID 17403666]; HOMER1 (BioGRID) [PMID 29560723]; HOMER2 (IntAct/BioGRID) [PMID 25416956, 27803151, 28542518, 29560723]; IFFO2 (BioGRID) [PMID 29560723]; IFIT5 (IntAct/BioGRID) [PMID 28514442, 29560723, 33961781]; IGF1R (IntAct/BioGRID) [PMID 29560723, 34591642]; IL23A (IntAct/BioGRID) [PMID 26186194, 28514442, 33961781]; INSR (BioGRID) [PMID 29560723]; IRS4 (BioGRID) [PMID 28973533]; ISCA2 (IntAct/BioGRID) [PMID 25416956, 27803151, 32296183, 33961781]; ITSN2 (IntAct/BioGRID) [PMID 26496610]; KCTD20 (HPRD) [PMID 14676191]; KDM3B (BioGRID) [PMID 28542518, 29560723]; KIFC3 (IntAct/BioGRID) [PMID 26496610]; KLHL36 (BioGRID) [PMID 33961781]; LCP1 (IntAct/BioGRID) [PMID 28514442, 33961781]; LEPR (BioGRID) [PMID 21378310].
RNF41 interacts with LPGAT1 (IntAct/BioGRID) [PMID 26496610]; LZTS2 (IntAct/BioGRID) [PMID 25416956, 29560723]; MAGEL2 (BioGRID) [PMID 28973533]; MARK2 (BioGRID) [PMID 24259665]; MARK4 (IntAct/BioGRID) [PMID 14676191]; MEOX2 (BioGRID) [PMID 32296183]; MNAT1 (IntAct/BioGRID) [PMID 22493164]; MRTFB (BioGRID) [PMID 29560723]; MTCL1 (IntAct/BioGRID/HPRD) [PMID 14676191, 26496610, 29560723]; MTCL2 (IntAct/BioGRID) [PMID 26496610, 29560723, 33961781]; MTNR1A (IntAct/BioGRID) [PMID 26514267]; MTNR1B (IntAct/BioGRID) [PMID 26514267]; MTURN (IntAct/BioGRID) [PMID 32296183]; MYBBP1A (HPRD) [PMID 14676191]; N4BP3 (IntAct/BioGRID) [PMID 26496610, 32296183]; NAV1 (IntAct/BioGRID) [PMID 26496610, 29560723]; NAV3 (BioGRID) [PMID 33961781]; NEK2 (BioGRID) [PMID 29560723]; NHERF2 (BioGRID) [PMID 33961781]; NPAT (IntAct/BioGRID) [PMID 26496610]; NUBP1 (BioGRID) [PMID 33961781]; P4HA1 (IntAct/BioGRID) [PMID 26496610]; PCMT1 (BioGRID) [PMID 29560723]; PLEKHA4 (BioGRID) [PMID 31091453]; PNMA1 (HPRD) [PMID 14676191].
RNF41 interacts with PNMA2 (HPRD) [PMID 14676191]; PPP2CB (HPRD) [PMID 14676191]; PPP2R1A (BioGRID/HPRD) [PMID 14676191, 33961781]; PPP2R5A (BioGRID) [PMID 33961781]; PRKCI (HPRD) [PMID 14676191]; PRKN (BioGRID) [PMID 15632191, 18541373]; RAB8A (BioGRID) [PMID 31213539]; RAD23A (IntAct/BioGRID) [PMID 32296183]; RAF1 (BioGRID) [PMID 36244648]; RAMP3 (HPRD) [PMID 14676191]; RASIP1 (IntAct/BioGRID) [PMID 26496610]; RCN1 (IntAct/BioGRID) [PMID 26186194, 28514442, 33961781]; RFC4 (IntAct/BioGRID) [PMID 21516116, 25416956, 27803151, 32296183]; RFWD3 (IntAct/BioGRID) [PMID 26496610]; RIF1 (BioGRID) [PMID 29560723]; RNF166 (IntAct/BioGRID) [PMID 22493164]; RRM2B (IntAct/BioGRID) [PMID 25910212]; RTN4 (BioGRID) [PMID 27353365]; RTP4 (BioGRID) [PMID 33961781]; SERINC5 (BioGRID) [PMID 35474067]; SF1 (IntAct/BioGRID) [PMID 26496610]; SHTN1 (BioGRID) [PMID 29560723, 33961781]; SIPA1L3 (BioGRID) [PMID 29560723]; SMARCA4 (HPRD) [PMID 14676191]; SNCAIP (BioGRID) [PMID 33961781].
RNF41 interacts with SRR (IntAct/BioGRID) [PMID 32296183, 33961781]; SUGT1 (IntAct/BioGRID) [PMID 25036637, 28696259, 33961781]; TACC1 (IntAct/BioGRID) [PMID 28514442, 29560723, 33961781]; TACC2 (BioGRID) [PMID 29560723]; TADA2A (BioGRID) [PMID 20508642]; TANK (IntAct/BioGRID) [PMID 30561431]; TCEANC (IntAct/BioGRID) [PMID 32296183]; TNNT1 (BioGRID) [PMID 33961781]; TRIM25 (BioGRID) [PMID 29117863]; TRIM32 (IntAct/BioGRID) [PMID 22493164]; TRIM8 (IntAct/BioGRID) [PMID 22493164]; TSG101 (IntAct/BioGRID) [PMID 19549727]; TTC1 (IntAct/BioGRID) [PMID 25036637, 25416956, 26186194, 27803151, 28514442, 29560723 and 2 more]; TYRO3 (IntAct/BioGRID) [PMID 35384245]; UBASH3A (BioGRID) [PMID 26390156]; UBASH3B (BioGRID) [PMID 26390156]; UBE2D3 (BioGRID) [PMID 14765125, 18541373]; UBE2K (IntAct/BioGRID) [PMID 19549727, 32814053]; UBE2U (IntAct/BioGRID) [PMID 19690564]; UBE2Z (IntAct/BioGRID) [PMID 19690564]; UPF3A (IntAct/BioGRID) [PMID 26496610]; USP25 (BioGRID) [PMID 33961781]; USP7 (HPRD) [PMID 14676191]; USP8 (BioGRID/HPRD) [PMID 15314180, 17035239, 23750007, 28973533, 29560723]; USP9X (HPRD) [PMID 14676191].
RNF41 interacts with UTRN (BioGRID) [PMID 29560723]; VANGL1 (BioGRID) [PMID 27648936, 28481871]; VANGL2 (BioGRID) [PMID 28481871]; VCPIP1 (BioGRID) [PMID 29560723, 33961781]; VPS52 (IntAct/BioGRID) [PMID 25416956, 27803151, 28542518, 28973533, 29560723, 32296183 and 1 more]; WLS (IntAct) [PMID 31286866]; XRN1 (BioGRID) [PMID 29560723]; YWHAH (HPRD) [PMID 14676191]; YWHAZ (BioGRID/HPRD) [PMID 14676191, 35271311]; ZAP70 (BioGRID) [PMID 26390156]; ZBTB33 (BioGRID) [PMID 29560723]; ZNF281 (BioGRID) [PMID 29560723]; ZNF284 (BioGRID) [PMID 33961781]; ZNF517 (IntAct/BioGRID) [PMID 28514442, 33961781]; ZNF584 (BioGRID) [PMID 33961781].